# RELB (RELB proto-oncogene, NF-kB subunit)

Organism: Homo sapiens
Source: ChEA3 tissue library, innate immunity
Content: genes co-expressed with the factor in samples of this tissue

Co-expressed genes (300):
NFKB2, TNIP2, NFKBIB, NFKBIE, BCL3, IL4R, CHST7, CHMP4B, TRIP10, NINJ1, SLC2A6, HLX, SBNO2, DTX2, TRADD, NAPA, SPHK1, STAT5A, AP5Z1, PTGIR, UBE2Z, ZBTB17, OGFR, IKBKG, TICAM1,
EPOP, GRINA, TNIP1, FPGS, ARID5A, RELA, MSC, NECTIN2, ZGPAT, MOB2, PPP3CC, TSPAN33, PVR, ADORA2A, STX5, GRAMD1A, LAMB3, ZNF784, GPAT4, MAD2L1BP, SCN1B, CCDC9, LMF2, R3HDM4, PIM3,
RNF31, CCM2, ANKLE2, RILP, ORAI1, TNFRSF4, ICAM1, GPATCH3, SAP30BP, CCDC71L, GMEB2, ZNF598, SMG9, PNRC1, EGLN2, UBE2J2, RP1-228P16.1, TPRA1, ATG4D, ATF5, PARP12, ARL8B, SQOR, MYO1G, IL4I1,
E4F1, YJU2, PLEKHO1, CH507-9B2.9, C8orf76, TOM1, BCL2L1, TRAF1, EHD1, EIF1, SELENOO, METRNL, MVP, HPS6, EMD, MARCHF9, CDK9, ACOT9, COXFA4L3, ELL, SCAF1, CANT1, LITAF, VAV1, CREB3,
TMEM115, CD40, SLC25A28, PARP10, SPINDOC, RFTN1, PDRG1, AIFM2, DNPEP, AKT1S1, RHBDD3, LACTB, METTL1, CC2D1B, POMZP3, RAB35, ZNF513, MMP24OS, TXN, BST2, SLC41A2, WI2-1896O14.1, GGN, TYMP, TNFRSF1B,
ARL8A, C11orf68, SIRT6, CEBPB, FKRP, DRAM1, TNFAIP8, THAP3, SERTAD1, CFLAR, BAG1, C1orf122, CD274, RAB4B, NANS, KEAP1, UBE2S, LIN37, PML, ADRM1, SMIM3, EMP3, ZNF787, MOB3C, HLA-F,
SHFL, MPDU1, PTCHD3P1, BATF, PSMC1, SERTAD3, STX4, CDKN1A, MANBAL, ELL2, IER5, WTAP, FTH1, LRRFIP2, RP11-465B22.3, PLGRKT, TTC4, HGS, G0S2, ACOX3, CDC42EP2, CTU1, GPR132, GPR137B, ZNF707,
CD83, CYTH1, UNC93B1, ADA, LENG1, ZBTB45, C18ORF21, TLNRD1, OTUD5, RALY, CHMP1A, RHOG, SOCS1, MAPK11, MRPL14, STAT4, ATOX1, CDYL2, MAP2K3, ADPRS, MSANTD3, EOLA2, C6orf47, MB21D2, SOD2,
SAMSN1, DOHH, IL15RA, SLC66A2, TSSC4, VMA12, DNAJB6, CPTP, TJP2, FO538757.1, KMO, C2orf76, PRR5, TEN1, INAFM1, RP11-2C24.9, SLC52A2, TMUB1, CTNNBL1, SDHAF2, SCARF1, MED15, FBXL6, PXDC1, PPP2R2D,
ZBTB22, IER3, ELMO3, TNFAIP2, CHFR, PTPN1, RNF19B, SLC43A2, PTPN2, FZR1, ZFYVE28, CCL3, PHF11, GFER, PPP4C, CHKB, NAA60, NFKB1, SCO2, SMS, TRIM11, PSMA6, ARFRP1, GADD45B, TP53INP2,
SPATA2, TJAP1, NEURL3, IRF5, ZNF282, PITPNA, GBP2, PDSS1, ARHGAP22, APOL1, FAM186B, FLVCR2, ZBTB42, ARHGEF10L, YRDC, PLAUR, MICALL1, NFKBIA, SPTBN5, INO80B-WBP1, MAD2L2, DHX58, CIAO2B, RP11-574K11.31, SRC,
MCOLN2, RHOC, MLLT6, MCRIP2, KCNN4, CCDC71, UPP1, MAP3K11, UBE2F, MMP19, KDM8, WBP2, OSER1, RILPL2, CHMP6, LRRC32, EIF1B, KRTCAP3, RP11-134F2.8, HDAC11, ARAF, HLA-A, AMPD3, PLD2, RBM42
